# DMAP1 (DNA methyltransferase 1 associated protein 1)

Organism: Homo sapiens
Source: TransmiR v3, ChIP-seq

Level 1: binding at a predicted promoter (84):
- hsa-let-7a-1
- hsa-let-7d
- hsa-let-7f-1
- hsa-mir-10392
- hsa-mir-10394
- hsa-mir-10397
- hsa-mir-106b
- hsa-mir-1179
- hsa-mir-1180
- hsa-mir-12115
- hsa-mir-12119
- hsa-mir-12122
- hsa-mir-12130
- hsa-mir-12136
- hsa-mir-1244-1
- hsa-mir-1289-1
- hsa-mir-129-2
- hsa-mir-1301
- hsa-mir-1302-10
- hsa-mir-1302-3
- hsa-mir-15a
- hsa-mir-16-1
- hsa-mir-191
- hsa-mir-21
- hsa-mir-2467
- hsa-mir-25
- hsa-mir-3064
- hsa-mir-3122
- hsa-mir-3163
- hsa-mir-3184
- hsa-mir-34a
- hsa-mir-3613
- hsa-mir-3680-2
- hsa-mir-3908
- hsa-mir-3913-1
- hsa-mir-3913-2
- hsa-mir-3928
- hsa-mir-425
- hsa-mir-4440
- hsa-mir-4441
- hsa-mir-4449
- hsa-mir-4514
- hsa-mir-4520-2
- hsa-mir-4522
- hsa-mir-4633
- hsa-mir-4659a
- hsa-mir-4706
- hsa-mir-4712
- hsa-mir-4716
- hsa-mir-4737
- hsa-mir-4741
- hsa-mir-4751
- hsa-mir-4754
- hsa-mir-4757
- hsa-mir-4784
- hsa-mir-4793
- hsa-mir-5004
- hsa-mir-5047
- hsa-mir-5188
- hsa-mir-548al
- hsa-mir-548f-3
- hsa-mir-564
- hsa-mir-5692c-2
- hsa-mir-5696
- hsa-mir-6073
- hsa-mir-626
- hsa-mir-6505
- hsa-mir-658
- hsa-mir-670
- hsa-mir-6752
- hsa-mir-6754
- hsa-mir-6775
- hsa-mir-6780a
- hsa-mir-6825
- hsa-mir-6834
- hsa-mir-6835
- hsa-mir-6859-2
- hsa-mir-7-2
- hsa-mir-7-3
- hsa-mir-7705
- hsa-mir-7976
- hsa-mir-8055
- hsa-mir-8075
- hsa-mir-93

Level 2: binding at a promoter supported by high-throughput data (174):
hsa-let-7i, hsa-mir-101-2, hsa-mir-103a-2, hsa-mir-1226, hsa-mir-1227, hsa-mir-1236, hsa-mir-1248, hsa-mir-1255b-2, hsa-mir-1273c, hsa-mir-1278, hsa-mir-1285-1, hsa-mir-1288, hsa-mir-1291, hsa-mir-1292, hsa-mir-1303, hsa-mir-1304, hsa-mir-1306, hsa-mir-1307, hsa-mir-1322, hsa-mir-140, hsa-mir-148b, hsa-mir-15b, hsa-mir-16-2, hsa-mir-186, hsa-mir-1914,
hsa-mir-2909, hsa-mir-301a, hsa-mir-30c-1, hsa-mir-30e, hsa-mir-3115, hsa-mir-3128, hsa-mir-3130-2, hsa-mir-3136, hsa-mir-3153, hsa-mir-3157, hsa-mir-3192, hsa-mir-3198-2, hsa-mir-320a, hsa-mir-3607, hsa-mir-3618, hsa-mir-3620, hsa-mir-3651, hsa-mir-3652, hsa-mir-3654, hsa-mir-3656, hsa-mir-3662, hsa-mir-3677, hsa-mir-3680-1, hsa-mir-3684, hsa-mir-3912,
hsa-mir-3942, hsa-mir-423, hsa-mir-4326, hsa-mir-4444-1, hsa-mir-4448, hsa-mir-4470, hsa-mir-4485, hsa-mir-4498, hsa-mir-4503, hsa-mir-4504, hsa-mir-4515, hsa-mir-4523, hsa-mir-454, hsa-mir-4641, hsa-mir-4642, hsa-mir-4644, hsa-mir-4647, hsa-mir-4707, hsa-mir-4721, hsa-mir-4723, hsa-mir-4727, hsa-mir-4730, hsa-mir-4738, hsa-mir-4742, hsa-mir-4744,
hsa-mir-4745, hsa-mir-4749, hsa-mir-4762, hsa-mir-4765, hsa-mir-4771-2, hsa-mir-4774, hsa-mir-4779, hsa-mir-4782, hsa-mir-4804, hsa-mir-484, hsa-mir-499a, hsa-mir-5000, hsa-mir-5001, hsa-mir-5009, hsa-mir-5010, hsa-mir-5088, hsa-mir-5089, hsa-mir-5091, hsa-mir-5094, hsa-mir-544b, hsa-mir-548at, hsa-mir-548d-1, hsa-mir-555, hsa-mir-558, hsa-mir-5582,
hsa-mir-5585, hsa-mir-562, hsa-mir-5690, hsa-mir-5697, hsa-mir-586, hsa-mir-591, hsa-mir-593, hsa-mir-6070, hsa-mir-611, hsa-mir-6125, hsa-mir-630, hsa-mir-632, hsa-mir-636, hsa-mir-640, hsa-mir-643, hsa-mir-647, hsa-mir-6501, hsa-mir-6506, hsa-mir-6512, hsa-mir-6515, hsa-mir-6516, hsa-mir-659, hsa-mir-664a, hsa-mir-6728, hsa-mir-6729,
hsa-mir-6734, hsa-mir-6735, hsa-mir-6741, hsa-mir-6747, hsa-mir-6748, hsa-mir-6751, hsa-mir-6755, hsa-mir-6758, hsa-mir-6759, hsa-mir-6780b, hsa-mir-6783, hsa-mir-6789, hsa-mir-6797, hsa-mir-6801, hsa-mir-6805, hsa-mir-6806, hsa-mir-6812, hsa-mir-6816, hsa-mir-6826, hsa-mir-6832, hsa-mir-6836, hsa-mir-6837, hsa-mir-6840, hsa-mir-6844, hsa-mir-6850,
hsa-mir-6851, hsa-mir-6854, hsa-mir-6856, hsa-mir-6859-3, hsa-mir-6862-1, hsa-mir-6862-2, hsa-mir-6866, hsa-mir-6868, hsa-mir-6869, hsa-mir-6873, hsa-mir-6877, hsa-mir-6878, hsa-mir-6889, hsa-mir-6890, hsa-mir-7-1, hsa-mir-7106, hsa-mir-7110, hsa-mir-7111, hsa-mir-761, hsa-mir-762, hsa-mir-877, hsa-mir-933, hsa-mir-940, hsa-mir-943
